# Naive T(Th0) cell, Lung, Lung Adenocarcinoma

Organism: Mus musculus
Source: CellMarker 2.0
Tissue: Lung
Condition: Lung Adenocarcinoma

Marker genes (1):
- Sell (selectin, lymphocyte): reported as CD62L; experiment (PMID 31744829)

Cell Ontology: CL:0000898
Papers: In Vivo Epigenetic CRISPR Screen Identifies Asf1a as an Immunotherapeutic Target in Kras-Mutant Lung Adenocarcinoma. Cancer discovery 2019 (PMID 31744829)
